ATXN3 (Homo sapiens): relations recorded in curated interaction databases

ATXN3 interacts with AAMDC (IntAct) [PMID 32814053]; ABHD17C (IntAct) [PMID 32814053]; ACACA (BioGRID) [PMID 30455355]; ACLY (BioGRID) [PMID 29111377, 30455355]; ACOT9 (BioGRID) [PMID 29111377, 30455355]; ACTN1 (BioGRID) [PMID 30455355]; ACTN4 (BioGRID) [PMID 30455355]; ACTR1A (BioGRID) [PMID 30455355]; ADAMTSL4 (IntAct) [PMID 32814053]; AEBP2 (IntAct/BioGRID) [PMID 26186194, 28514442, 33961781]; AHCY (BioGRID) [PMID 30455355]; AIFM1 (BioGRID) [PMID 30455355]; AIMP2 (BioGRID) [PMID 30455355]; AKR7A2 (IntAct) [PMID 32814053]; ALDOA (BioGRID) [PMID 30455355]; ALG1 (BioGRID) [PMID 29111377]; AMFR (BioGRID) [PMID 19661182]; AMOT (BioGRID) [PMID 30455355]; ANXA7 (IntAct/BioGRID) [PMID 21900206]; APEX1 (BioGRID) [PMID 28986522]; APP (BioGRID) [PMID 21832049]; ARCN1 (BioGRID) [PMID 30455355]; ARFGAP3 (IntAct) [PMID 32814053]; ARFIP2 (BioGRID) [PMID 29111377]; ARHGAP19 (IntAct/BioGRID/HPRD) [PMID 16713569, 32814053].
ATXN3 interacts with ARHGDIA (BioGRID) [PMID 15952105]; ASB3 (IntAct) [PMID 32814053]; ASIC1 (BioGRID) [PMID 15952105]; ASIC4 (IntAct) [PMID 32814053]; ATP1A1 (BioGRID) [PMID 30455355]; ATP5F1A (BioGRID) [PMID 30455355]; ATP5F1B (BioGRID) [PMID 30455355]; ATP5F1C (BioGRID) [PMID 30455355]; ATP5MF (BioGRID) [PMID 30455355]; ATP5PB (BioGRID) [PMID 30455355]; ATP5PO (BioGRID) [PMID 30455355]; ATXN2L (BioGRID) [PMID 30455355]; BAG2 (BioGRID) [PMID 30455355]; BAG3 (BioGRID) [PMID 23824909]; BAG5 (BioGRID) [PMID 30455355]; BAG6 (BioGRID) [PMID 30455355]; BCAP31 (BioGRID) [PMID 30455355]; BCHE (IntAct) [PMID 32814053]; BCL2L1 (BioGRID) [PMID 23562578]; BCL7C (IntAct/BioGRID) [PMID 26496610]; BECN1 (IntAct/BioGRID) [PMID 28445460]; BIRC2 (BioGRID) [PMID 30455355]; BSCL2 (IntAct) [PMID 32814053]; BYSL (BioGRID) [PMID 30455355]; C16orf54 (IntAct) [PMID 32814053].
ATXN3 interacts with C1QBP (BioGRID) [PMID 30455355]; C8orf82 (BioGRID) [PMID 29111377]; CAD (BioGRID) [PMID 30455355]; CAMSAP3 (IntAct/BioGRID) [PMID 26496610]; CANX (IntAct/BioGRID) [PMID 26496610, 30455355]; CAPN1 (BioGRID) [PMID 28334907]; CAPN2 (BioGRID) [PMID 27731380, 28334907]; CASP1 (BIND/IntAct/HPRD) [PMID 9535906, 32814053]; CASP3 (BIND/IntAct) [PMID 9535906, 32814053]; CASP7 (BioGRID) [PMID 30455355]; CCDC17 (IntAct) [PMID 32814053]; CCT2 (BioGRID) [PMID 30455355]; CCT3 (BioGRID) [PMID 30455355]; CCT4 (BioGRID) [PMID 30455355]; CCT5 (BioGRID) [PMID 30455355]; CCT6A (IntAct/BioGRID) [PMID 30455355, 32814053]; CCT7 (BioGRID) [PMID 30455355]; CCT8 (BioGRID) [PMID 30455355]; CDK4 (BioGRID) [PMID 29111377]; CDKAL1 (IntAct) [PMID 32814053]; CDKN1A (IntAct/BioGRID) [PMID 21900206]; CFL1 (BioGRID) [PMID 30455355]; CHEK1 (BioGRID) [PMID 28180282]; CISD2 (BioGRID) [PMID 29111377]; CKB (BioGRID) [PMID 30455355].
ATXN3 interacts with CLPP (IntAct) [PMID 32814053]; CLTC (BioGRID) [PMID 30455355]; CNOT6 (IntAct/BioGRID) [PMID 26496610]; COA7 (BioGRID) [PMID 29111377]; COPA (BioGRID) [PMID 30455355]; CREB1 (BioGRID) [PMID 11572863]; CREB5 (IntAct) [PMID 32814053]; CREBBP (BioGRID) [PMID 12297501, 17885668, 30994454]; CRLF3 (IntAct) [PMID 32814053]; CSE1L (BioGRID) [PMID 30455355]; CSNK2B (BioGRID) [PMID 18839019]; CUL1 (BioGRID) [PMID 28180282, 30685895]; CUL4A (BioGRID) [PMID 28180282]; CYC1 (BioGRID) [PMID 30455355]; CYFIP1 (BioGRID) [PMID 30455355]; DARS1 (BioGRID) [PMID 30455355]; DBT (BioGRID) [PMID 30455355]; DCLRE1B (IntAct) [PMID 32814053]; DCTN2 (BioGRID) [PMID 30455355]; DDB1 (BioGRID) [PMID 28180282, 30455355]; DDX24 (BioGRID) [PMID 35864588]; DDX39A (BioGRID) [PMID 29111377]; DDX6 (BioGRID) [PMID 30455355]; DET1 (BioGRID) [PMID 37689310]; DIABLO (BioGRID) [PMID 30455355].
ATXN3 interacts with DLD (BioGRID) [PMID 30455355]; DLGAP2 (IntAct) [PMID 32814053]; DLST (BioGRID) [PMID 30455355]; DNAJA1 (BioGRID) [PMID 29111377, 30455355]; DNAJA2 (BioGRID) [PMID 30455355]; DNAJA3 (BioGRID) [PMID 30455355]; DNAJB2 (BioGRID) [PMID 21625540]; DNAJC7 (BioGRID) [PMID 30455355]; DND1 (IntAct/BioGRID) [PMID 26186194, 28514442, 33961781]; DNM1L (BioGRID) [PMID 29111377]; DNM2 (IntAct/BioGRID) [PMID 21900206, 32814053]; DPM1 (BioGRID) [PMID 30455355]; DSG1 (BioGRID) [PMID 30455355]; DSP (BioGRID) [PMID 30455355]; DYNC1H1 (BioGRID) [PMID 28180282, 30455355]; EDRF1 (IntAct) [PMID 32814053]; EEF1B2 (BioGRID) [PMID 30455355]; EEF1D (BioGRID) [PMID 30455355]; EEF1G (BioGRID) [PMID 30455355]; EEF2 (BioGRID) [PMID 30455355]; EFTUD2 (BioGRID) [PMID 30455355]; EIF3A (BioGRID) [PMID 30455355]; EIF4G1 (BioGRID) [PMID 30455355]; ENAH (BioGRID) [PMID 30455355]; ENO1 (BioGRID) [PMID 30455355].
ATXN3 interacts with EP300 (BioGRID) [PMID 12297501]; EPRS1 (BioGRID) [PMID 30455355]; EWSR1 (IntAct/BioGRID/HPRD) [PMID 16713569, 32814053]; FAF2 (BioGRID) [PMID 30455355]; FAM184B (BioGRID) [PMID 29111377]; FANCG (IntAct) [PMID 32814053]; FANCI (BioGRID) [PMID 30455355]; FASN (BioGRID) [PMID 30455355]; FBLN1 (IntAct) [PMID 32814053]; FBXO33 (BioGRID) [PMID 30685895]; FEZ2 (IntAct) [PMID 32814053]; FLNA (BioGRID) [PMID 30455355]; FOXD4L6 (IntAct) [PMID 32814053]; FOXO4 (BioGRID) [PMID 21536589]; FYN (IntAct) [PMID 32814053]; GABARAP (BioGRID) [PMID 31625269]; GANAB (BioGRID) [PMID 30455355]; GAPDH (BioGRID) [PMID 30455355]; GART (BioGRID) [PMID 30455355]; GCAT (BioGRID) [PMID 29111377]; GCN1 (BioGRID) [PMID 30455355]; GDAP1 (IntAct) [PMID 32814053]; GET3 (BioGRID) [PMID 30455355]; GET4 (BioGRID) [PMID 30455355]; GNPAT (BioGRID) [PMID 29111377].
ATXN3 interacts with GORASP2 (IntAct) [PMID 32814053]; GPALPP1 (BioGRID) [PMID 35271311]; GRPEL1 (BioGRID) [PMID 30455355]; GSK3B (IntAct/BioGRID) [PMID 17434145, 21900206]; GTF2I (BioGRID) [PMID 30455355]; H2AP (IntAct) [PMID 32814053]; H3C1 (IntAct) [PMID 32814053]; H3C10 (IntAct) [PMID 32814053]; H3C11 (IntAct) [PMID 32814053]; H3C12 (IntAct) [PMID 32814053]; H3C2 (IntAct) [PMID 32814053]; H3C3 (IntAct) [PMID 32814053]; H3C4 (IntAct) [PMID 32814053]; H3C6 (IntAct) [PMID 32814053]; H3C7 (IntAct) [PMID 32814053]; H3C8 (IntAct) [PMID 32814053]; HACD3 (BioGRID) [PMID 30455355]; HAGH (BioGRID) [PMID 30455355]; HAP1 (IntAct/BioGRID) [PMID 21386698, 30994454]; HAX1 (BioGRID) [PMID 30455355]; HDAC10 (IntAct) [PMID 32814053]; HDAC3 (BioGRID) [PMID 17079677, 29802126]; HDAC6 (BioGRID) [PMID 24685680]; HLA-A (IntAct/BioGRID) [PMID 26496610]; HMMR (IntAct) [PMID 32814053].
ATXN3 interacts with HNRNPA2B1 (BioGRID) [PMID 30455355]; HNRNPK (BioGRID) [PMID 30455355]; HNRNPL (BioGRID) [PMID 30455355]; HNRNPM (BioGRID) [PMID 30455355]; HNRNPU (BioGRID) [PMID 30455355]; HSD17B11 (BioGRID) [PMID 29111377]; HSD17B12 (BioGRID) [PMID 30455355]; HSDL2 (BioGRID) [PMID 29111377]; HSP90AA1 (BioGRID) [PMID 27851749, 30455355]; HSP90AB1 (BioGRID) [PMID 30455355]; HSP90AB2P (BioGRID) [PMID 30455355]; HSP90B1 (BioGRID) [PMID 30455355]; HSPA1A (BioGRID) [PMID 29111377, 32687490]; HSPA1B (BioGRID) [PMID 29111377, 32687490]; HSPA1L (BioGRID) [PMID 30455355]; HSPA4 (BioGRID) [PMID 30455355]; HSPA4L (BioGRID) [PMID 29111377, 30455355]; HSPA5 (BioGRID) [PMID 30455355]; HSPA6 (BioGRID) [PMID 30455355]; HSPA7 (BioGRID) [PMID 29111377, 32687490]; HSPA8 (BioGRID) [PMID 29111377, 30455355, 32687490]; HSPA9 (BioGRID) [PMID 30455355]; HSPB1 (BioGRID) [PMID 30455355]; HSPD1 (BioGRID) [PMID 30455355]; HSPE1 (BioGRID) [PMID 30455355].
ATXN3 interacts with HSPH1 (BioGRID) [PMID 29111377, 30455355]; HTT (BioGRID) [PMID 30994454]; HUWE1 (BioGRID) [PMID 30455355]; IARS1 (BioGRID) [PMID 30455355]; IBA57 (BioGRID) [PMID 29111377]; IDH3B (BioGRID) [PMID 29111377]; IFITM5 (BioGRID) [PMID 33961781]; IGF2 (BioGRID) [PMID 33961781]; IGFBP4 (IntAct) [PMID 32814053]; IMMT (IntAct) [PMID 31379806]; IMPDH2 (BioGRID) [PMID 30455355]; IPO7 (BioGRID) [PMID 30455355]; IQGAP1 (BioGRID) [PMID 30455355]; IRS4 (BioGRID) [PMID 30455355]; ITCH (BioGRID) [PMID 24865853]; KARS1 (BioGRID) [PMID 30455355]; KAT2B (BioGRID) [PMID 12297501]; KCTD10 (IntAct/BioGRID) [PMID 19615732]; KDELR1 (BioGRID) [PMID 30455355]; KLF4 (BioGRID) [PMID 31563563]; KLHL20 (IntAct) [PMID 32814053]; KPNA2 (BioGRID) [PMID 31107713]; KPNB1 (BioGRID) [PMID 30455355]; KRT2 (BioGRID) [PMID 30455355]; LAMA4 (BioGRID) [PMID 30455355].
ATXN3 interacts with LAMP2 (BioGRID) [PMID 30455355]; LAMTOR1 (IntAct) [PMID 31379806]; LANCL1 (BioGRID) [PMID 30455355]; LARS1 (BioGRID) [PMID 30455355]; LDHAL6B (IntAct) [PMID 32814053]; LDHB (BioGRID) [PMID 30455355]; LHX3 (BioGRID) [PMID 23861948]; LHX6 (IntAct) [PMID 32814053]; LIG3 (BioGRID) [PMID 30994454]; LPCAT1 (BioGRID) [PMID 29111377]; LSM12 (BioGRID) [PMID 30455355]; MAD2L1 (BioGRID) [PMID 30455355]; MAGED1 (BioGRID) [PMID 30455355]; MAIP1 (BioGRID) [PMID 30455355]; MALT1 (IntAct/BioGRID) [PMID 29111377, 32814053]; MAP1LC3A (BioGRID) [PMID 30460066, 31625269]; MAP1LC3C (BioGRID) [PMID 31625269]; MAP3K1 (BioGRID) [PMID 25260751]; MARCHF5 (BioGRID) [PMID 29111377]; MARS1 (BioGRID) [PMID 30455355]; MCMBP (BioGRID) [PMID 30455355]; MCRIP1 (BioGRID) [PMID 30455355]; MCU (BioGRID) [PMID 29111377]; MDC1 (BioGRID) [PMID 28275011]; MFN2 (BioGRID) [PMID 32877691].
ATXN3 interacts with MGME1 (BioGRID) [PMID 29111377]; MGRN1 (BioGRID) [PMID 24769000]; MICAL2 (IntAct) [PMID 32814053]; MIF (BioGRID) [PMID 30455355]; MKNK1 (IntAct/BioGRID) [PMID 21900206]; MKRN3 (IntAct) [PMID 32814053]; MRTFA (IntAct) [PMID 32814053]; MTF2 (IntAct) [PMID 32814053]; MTHFD2 (BioGRID) [PMID 29111377]; MYH10 (BioGRID) [PMID 30455355]; MYH9 (BioGRID) [PMID 30455355]; MYLIP (IntAct) [PMID 32814053]; NAP1L1 (BioGRID) [PMID 30455355]; NCKAP1 (BioGRID) [PMID 30455355]; NCOR1 (BioGRID) [PMID 17079677]; NDUFA4 (BioGRID) [PMID 29111377, 30455355]; NDUFA8 (BioGRID) [PMID 29111377]; NDUFAF2 (IntAct/BioGRID) [PMID 26496610]; NEDD8 (BioGRID) [PMID 17935801]; NFKBIA (IntAct/BioGRID) [PMID 26496610]; NGLY1 (BioGRID) [PMID 30455355]; NME1 (BioGRID) [PMID 30455355]; NONO (BioGRID) [PMID 30455355]; NPM1 (BioGRID) [PMID 30455355]; NR0B2 (IntAct) [PMID 32814053].
ATXN3 interacts with NUFIP2 (BioGRID) [PMID 30455355]; NUP43 (IntAct) [PMID 32814053]; OGDH (BioGRID) [PMID 30455355]; OTUB2 (IntAct/BioGRID) [PMID 19615732, 32814053]; PAFAH1B2 (IntAct) [PMID 26496610]; PAICS (BioGRID) [PMID 30455355]; PALS1 (IntAct) [PMID 32814053]; PARP1 (BioGRID) [PMID 30455355]; PARVA (IntAct) [PMID 32814053]; PATZ1 (IntAct) [PMID 32814053]; PC (BioGRID) [PMID 30455355]; PCBP1 (BioGRID) [PMID 30455355]; PCMT1 (BioGRID) [PMID 30455355]; PDIA6 (BioGRID) [PMID 30455355]; PDPK1 (IntAct) [PMID 32814053]; PFN1 (BioGRID) [PMID 30455355]; PGAM5 (BioGRID) [PMID 30455355]; PGK1 (BioGRID) [PMID 30455355]; PHAF1 (IntAct/BioGRID/HPRD) [PMID 16713569, 32814053]; PHB1 (BioGRID) [PMID 30455355]; PHB2 (BioGRID) [PMID 30455355]; PHGDH (BioGRID) [PMID 30455355]; PIAS1 (IntAct) [PMID 32814053]; PICK1 (IntAct/BioGRID/HPRD) [PMID 16713569]; PIK3CA (IntAct) [PMID 32814053].
ATXN3 interacts with PJA1 (BioGRID) [PMID 22626734, 34161122, 35701899]; PKM (BioGRID) [PMID 30455355]; PLAUR (IntAct) [PMID 32814053]; PML (BioGRID) [PMID 11572863, 33798946]; PNKP (BioGRID) [PMID 25590633, 30994454]; POC1A (IntAct) [PMID 32814053]; POLDIP3 (BioGRID) [PMID 30455355]; POLR2A (BioGRID) [PMID 30994454]; POMZP3 (BioGRID) [PMID 33961781]; PPIA (BioGRID) [PMID 30455355]; PRDX1 (BioGRID) [PMID 30455355]; PRDX2 (BioGRID) [PMID 30455355]; PRDX3 (BioGRID) [PMID 30455355]; PRDX4 (BioGRID) [PMID 30455355]; PRKACA (IntAct) [PMID 32814053]; PRKDC (BioGRID) [PMID 30455355]; PRKN (IntAct/BioGRID) [PMID 20940148, 22081612, 24063750, 29530980, 30455355]; PRMT1 (BioGRID) [PMID 30455355]; PRPF19 (BioGRID) [PMID 33542212]; PRPF40A (BioGRID) [PMID 30455355]; PRPF8 (BioGRID) [PMID 30455355]; PRPS1 (BioGRID) [PMID 29111377]; PSAT1 (BioGRID) [PMID 30455355]; PSMA1 (BioGRID) [PMID 30455355]; PSMA4 (BioGRID) [PMID 30455355].
ATXN3 interacts with PSMA5 (BioGRID) [PMID 30455355]; PSMA6 (BioGRID) [PMID 30455355]; PSMB1 (BioGRID) [PMID 30455355]; PSMB2 (BioGRID) [PMID 30455355]; PSMB4 (BioGRID) [PMID 30455355]; PSMB5 (BioGRID) [PMID 30455355]; PSMB6 (BioGRID) [PMID 30455355]; PSMC1 (BioGRID) [PMID 30455355]; PSMC2 (BioGRID) [PMID 30455355]; PSMC3 (BioGRID) [PMID 30455355]; PSMC4 (BioGRID) [PMID 30455355]; PSMC5 (BioGRID) [PMID 17302910, 30455355]; PSMC6 (BioGRID) [PMID 30455355]; PSMD1 (BioGRID) [PMID 30455355]; PSMD11 (BioGRID) [PMID 30455355]; PSMD12 (BioGRID) [PMID 30455355]; PSMD13 (BioGRID) [PMID 30455355]; PSMD14 (BioGRID) [PMID 30455355]; PSMD2 (BioGRID) [PMID 30455355]; PSMD3 (BioGRID) [PMID 30455355]; PSMD4 (BioGRID) [PMID 30455355]; PSMD6 (BioGRID) [PMID 30455355]; PSMD7 (IntAct/BioGRID/HPRD) [PMID 12944474, 30455355, 32814053]; PSRC1 (IntAct/BioGRID) [PMID 26496610]; PTCH1 (BioGRID) [PMID 31253779].
ATXN3 interacts with PXMP2 (BioGRID) [PMID 34079125]; RAB21 (BioGRID) [PMID 29111377]; RACK1 (BioGRID) [PMID 30455355]; RAD23A (BIND/IntAct/BioGRID/HPRD) [PMID 10915768, 16712842, 16713569, 17935801, 19013454, 22970133 and 3 more]; RAD23B (BIND/IntAct/BioGRID/HPRD) [PMID 10915768, 16712842, 16713569, 19843543, 30455355]; RAN (BioGRID) [PMID 30455355]; RANBP1 (BioGRID) [PMID 30455355]; RAP2A (BioGRID) [PMID 33157014]; RARA (BioGRID) [PMID 30455355]; RARS1 (BioGRID) [PMID 30455355]; RASSF1 (IntAct) [PMID 32814053]; RBBP4 (BioGRID) [PMID 30455355]; RBM25 (BioGRID) [PMID 30455355]; RBPMS (IntAct) [PMID 32814053]; RDH13 (BioGRID) [PMID 29111377]; RELA (BioGRID) [PMID 30455355]; RFFL (BioGRID) [PMID 22626734]; RHEB (BioGRID) [PMID 33157014]; RHOG (BioGRID) [PMID 29111377]; RMDN1 (BioGRID) [PMID 29111377]; RNF111 (IntAct) [PMID 32814053]; RNF126 (BioGRID) [PMID 30455355]; RNF31 (IntAct) [PMID 32814053]; RPA1 (BioGRID) [PMID 30455355]; RPA2 (BioGRID) [PMID 30455355].
ATXN3 interacts with RPA3 (BioGRID) [PMID 30455355]; RPL15 (BioGRID) [PMID 30455355]; RPL23 (BioGRID) [PMID 30455355]; RPL38 (BioGRID) [PMID 30455355]; RPL6 (IntAct) [PMID 32814053]; RPLP0 (BioGRID) [PMID 29111377]; RPN1 (BioGRID) [PMID 30455355]; RPS12 (BioGRID) [PMID 30455355]; RPS13 (BioGRID) [PMID 30455355]; RPS14 (BioGRID) [PMID 30455355]; RPS15A (BioGRID) [PMID 30455355]; RPS16 (BioGRID) [PMID 30455355]; RPS19 (BioGRID) [PMID 30455355]; RPS2 (BioGRID) [PMID 30455355]; RPS20 (BioGRID) [PMID 30455355]; RPS27 (BioGRID) [PMID 30455355]; RPS27A (HPRD) [PMID 12857950]; RPS3 (BioGRID) [PMID 30455355]; RPS3A (BioGRID) [PMID 30455355]; RPS4X (BioGRID) [PMID 30455355]; RPS6 (BioGRID) [PMID 30455355]; RPS6KA1 (IntAct/BioGRID) [PMID 21900206]; RPS8 (BioGRID) [PMID 30455355]; RPS9 (BioGRID) [PMID 30455355]; RPSA (BioGRID) [PMID 30455355].
ATXN3 interacts with RRAGA (BioGRID) [PMID 33157014]; RRAGC (BioGRID) [PMID 33157014]; RSF1 (IntAct/BioGRID) [PMID 26496610]; RTRAF (BioGRID) [PMID 30455355]; RUSC1-AS1 (IntAct) [PMID 32814053]; RUVBL1 (BioGRID) [PMID 30455355]; S100A8 (BioGRID) [PMID 30455355]; SARS1 (BioGRID) [PMID 30455355]; SDC2 (IntAct/BioGRID) [PMID 26496610]; SDHA (BioGRID) [PMID 29111377, 30455355]; SDHB (BioGRID) [PMID 29111377]; SEC61A1 (BioGRID) [PMID 30455355]; SEH1L (BioGRID) [PMID 29111377]; SELE (IntAct) [PMID 32814053]; SEMG2 (BioGRID) [PMID 30455355]; SERPINH1 (IntAct/BioGRID) [PMID 29111377, 32814053]; SF3A3 (BioGRID) [PMID 30455355]; SF3B1 (BioGRID) [PMID 30455355]; SF3B2 (BioGRID) [PMID 30455355]; SF3B3 (BioGRID) [PMID 30455355]; SF3B6 (BioGRID) [PMID 30455355]; SFPQ (BioGRID) [PMID 30455355]; SFXN4 (BioGRID) [PMID 29111377]; SLC16A1 (BioGRID) [PMID 29111377]; SLC1A5 (BioGRID) [PMID 30455355].
ATXN3 interacts with SLC25A1 (BioGRID) [PMID 29111377]; SLC25A10 (BioGRID) [PMID 29111377]; SLC25A11 (BioGRID) [PMID 30455355]; SLC25A22 (BioGRID) [PMID 29111377, 30455355]; SLC25A3 (BioGRID) [PMID 29111377, 30455355]; SLC25A5 (BioGRID) [PMID 29111377, 30455355]; SLC25A6 (BioGRID) [PMID 29111377, 30455355]; SLC27A4 (BioGRID) [PMID 29111377]; SLC3A2 (IntAct/BioGRID) [PMID 26496610, 30455355]; SLC52A3 (IntAct) [PMID 32814053]; SMURF1 (BioGRID) [PMID 20804422]; SNAP23 (BioGRID) [PMID 30455355]; SNRNP200 (BioGRID) [PMID 30455355]; SNRPD2 (BioGRID) [PMID 30455355]; SNRPD3 (BioGRID) [PMID 30455355]; SOX14 (IntAct) [PMID 32814053]; SOX2 (BioGRID) [PMID 34732716]; SPAG8 (IntAct) [PMID 32814053]; SPATA2L (IntAct) [PMID 32814053]; SPMIP4 (IntAct) [PMID 32814053]; SPRTN (BioGRID) [PMID 23042605]; SQSTM1 (BioGRID) [PMID 25158237]; SRI (IntAct/BioGRID) [PMID 26496610]; SSBP1 (BioGRID) [PMID 30455355]; SSR4 (BioGRID) [PMID 30455355].
ATXN3 interacts with STIP1 (BioGRID) [PMID 30455355]; STK36 (IntAct) [PMID 32814053]; STUB1 (BioGRID) [PMID 19153604, 20943656, 21625540, 21855799, 23696636, 29111377 and 1 more]; SUMO1 (BioGRID) [PMID 15952105, 28275011]; SYTL5 (IntAct) [PMID 32814053]; SYVN1 (BioGRID) [PMID 24068323]; TAF4 (BioGRID) [PMID 30994454]; TBX22 (IntAct) [PMID 32814053]; TCAF1 (BioGRID) [PMID 30455355]; TCP1 (BioGRID) [PMID 30455355]; TDP2 (IntAct) [PMID 32814053]; TECR (BioGRID) [PMID 29111377, 30455355]; TELO2 (IntAct) [PMID 32814053]; TERF2 (IntAct) [PMID 32814053]; TEX11 (IntAct/BioGRID/HPRD) [PMID 16713569, 32814053]; TEX19 (IntAct) [PMID 32814053]; TFG (BioGRID) [PMID 30455355]; TGFBR2 (IntAct) [PMID 32814053]; TIMM23 (IntAct/BioGRID) [PMID 26496610]; TIMM50 (BioGRID) [PMID 30455355]; TK1 (IntAct/BioGRID) [PMID 21900206]; TKT (BioGRID) [PMID 30455355]; TLCD5 (BioGRID) [PMID 33961781]; TLR10 (IntAct) [PMID 32814053]; TMCO1 (IntAct/BioGRID) [PMID 26496610].
ATXN3 interacts with TMEM31 (BioGRID) [PMID 33961781]; TMT1A (IntAct) [PMID 32814053]; TOMM20L (IntAct/BioGRID) [PMID 26186194, 28514442, 33961781]; TOR1AIP2 (BioGRID) [PMID 37689310]; TP53 (BioGRID) [PMID 27851749]; TPI1 (BioGRID) [PMID 30455355]; TRAF2 (BioGRID) [PMID 30455355]; TRAF6 (BioGRID) [PMID 20622874]; TRIM28 (BioGRID) [PMID 30455355]; TRIM54 (BioGRID) [PMID 22626734]; TRIM55 (BioGRID) [PMID 22626734]; TRIM63 (BioGRID) [PMID 22626734]; TRIM67 (BioGRID) [PMID 36215168]; TUBA1A (BioGRID) [PMID 24685680]; TUBA1C (BioGRID) [PMID 30455355]; TUBA4A (BioGRID) [PMID 30455355]; TUBB (BioGRID) [PMID 24685680, 30455355]; TUBB3 (BioGRID) [PMID 28180282]; TUBB4A (BioGRID) [PMID 30455355]; TUBB4B (BioGRID) [PMID 30455355]; TUBB8 (BioGRID) [PMID 30455355]; TXN (BioGRID) [PMID 30455355]; UBA1 (IntAct/BioGRID) [PMID 25260751, 30455355]; UBA52 (HPRD) [PMID 12857950]; UBAC1 (IntAct) [PMID 31413325].
ATXN3 interacts with UBAC2 (BioGRID) [PMID 29111377]; UBB (IntAct/BioGRID/HPRD) [PMID 12857950, 16525503, 29111377]; UBC (IntAct/BioGRID/HPRD) [PMID 12857950, 14559776, 14602712, 16020535, 16040601, 16118278 and 19 more]; UBE2D3 (BioGRID) [PMID 32401531]; UBE2L3 (IntAct/BioGRID) [PMID 12944474, 22081612]; UBE2N (IntAct) [PMID 25260751]; UBE2S (BioGRID) [PMID 20622874]; UBE2V1 (IntAct) [PMID 25260751]; UBE2W (BioGRID) [PMID 32401531]; UBE4B (IntAct/BioGRID) [PMID 14749733, 16525503]; UBL4A (BioGRID) [PMID 30455355]; UBQLN1 (IntAct/BioGRID/HPRD) [PMID 17082820, 32814053]; UBR2 (BioGRID) [PMID 30455355]; UNG (IntAct) [PMID 32814053]; USP13 (IntAct/BioGRID) [PMID 19615732, 32814053]; USP21 (BioGRID) [PMID 22626734]; USP7 (BioGRID) [PMID 30455355]; VARS1 (BioGRID) [PMID 30455355]; VCP (IntAct/BioGRID/HPRD) [PMID 12944474, 14749733, 16525503, 16822850, 18199748, 19175675 and 14 more]; VIM (BioGRID) [PMID 30455355]; VPS37A (IntAct) [PMID 32814053]; WDR87 (BioGRID) [PMID 30455355]; WTAP (IntAct) [PMID 32814053]; WWP1 (IntAct) [PMID 32814053]; WWP2 (BioGRID) [PMID 35331737].
ATXN3 interacts with XPO1 (BioGRID) [PMID 30455355]; XRCC5 (BioGRID) [PMID 30455355]; XRCC6 (BioGRID) [PMID 17885668, 30455355]; YTHDF2 (BioGRID) [PMID 30455355]; YWHAE (BioGRID) [PMID 30455355]; ZHX3 (IntAct) [PMID 32814053]; ZMAT2 (IntAct) [PMID 32814053]; ZNF366 (IntAct) [PMID 32814053]; ZNF460 (BioGRID) [PMID 33961781].